Ureteric bud cell, Fetal kidney
Homo sapiens, CellMarker 2.0

Papers: Single-cell transcriptomes from human kidneys reveal the cellular identity of renal tumors. Science (New York, N.Y.) 2018 (PMID 30093597) | Single-cell transcriptomics reveals gene expression dynamics of human fetal kidney development. PLoS biology 2019 (PMID 30789893)
Tissue: Fetal kidney
Condition: normal

Marker genes (7):
- CLDN6 (claudin 6): single-cell sequencing (PMID 30093597)
- KRT18 (keratin 18): experiment (PMID 30789893)
- KRT8 (keratin 8): experiment (PMID 30789893)
- LAMA1 (laminin subunit alpha 1): single-cell sequencing (PMID 30093597)
- MMP7 (matrix metallopeptidase 7): experiment (PMID 30789893)
- NMU (neuromedin U): single-cell sequencing (PMID 30093597)
- RET (ret proto-oncogene): experiment (PMID 30789893)
